Ambiguous Genitalia
Homo sapiens, DisGeNET, curated associations

UMLS: C0266362
Class: Congenital Abnormality

Associated genes (5):
- HSD17B3 (hydroxysteroid 17-beta dehydrogenase 3): score 0.42; CTD; 1 papers
- AKR1C2 (aldo-keto reductase family 1 member C2): score 0.40; CTD; 1 papers
- AKR1C1 (aldo-keto reductase family 1 member C1): score 0.30; CTD; 1 papers
- LHCGR (luteinizing hormone/choriogonadotropin receptor): score 0.30; CTD; 1 papers
- AKR1C3 (aldo-keto reductase family 1 member C3): score 0.30; CTD; 1 papers
